Set: cellular response to X-ray (GO:0071481)
Species: Drosophila melanogaster
Database: FlyEnrichr library GO Biological Process GeneRIF
Set type: genes linked to the term through PubMed papers that mention both

Genes (9):
- cry (cryptochrome)
- Diedel (diedel)
- GNBP3 (Gram-negative bacteria binding protein 3)
- Hml (Hemolectin)
- Myc (Myc)
- pch2 (pachytene checkpoint 2)
- Sh (Shaker)
- Sxl (Sex lethal)
- Unr (Upstream of N-ras)
